negative regulation of complement activation lectin pathway
Homo sapiens, miEAA, miRPathDB GO Biological process mature

microRNAs (1):
- hsa-miR-128-3p
